Organism: Candida parapsilosis CDC317
Source: Gene Ontology annotations
Aspect: cellular component
Evidence codes: IEA electronic annotation

Genes annotated directly (2):
- CPAR2_107490 (uncharacterized protein): part of, IEA
- HTA3 (histone H2AZ): part of, IEA

GO term: Swr1 complex
A multisubunit protein complex that is involved in chromatin remodeling. It is required for the incorporation of the histone variant H2AZ into chromatin. In S. cerevisiae, the complex contains Swr1p, a Swi2/Snf2-related ATPase, and 12 additional subunits.
Identifier: GO:0000812
Synonyms: SWR-C
Parent terms: is a histone deacetylase complex; is a INO80-type complex; part of nuclear chromosome
